59M
Homo sapiens, Harmonizome dataset CCLE Cell Line Gene CNV Profiles

Set type: cell line
Association: gene-cell line associations by copy number variation of gene across cell lines
Measurement: copy number variation by microarray

High copy number (396):
ATP6V1H, TGS1, OPRK1, LYN, RB1CC1, TCEA1, NPBWR1, SPATA8, RGS20, LINC01299, SBF1P1, TMEM68, MRPL15, LYPLA1, XKR4, LOC145783, RP1, SOX17, MIR4715, LINC00929, ATP10A, LYSMD4, DNM1P46, LOC642366, MIR4714,
RNF170, MIR4469, THAP1, SFRP1, GABRA5, LRRC28, SYNM, TTC23, PGPEP1L, MEF2A, SMIM19, SLC20A2, VDAC3, POLB, DKK4, HERC2, FAM169BP, OR13C4, OR13C3, OR13C8, OR13F1, OR13D1, LOC286367, NIPSNAP3A, NIPSNAP3B,
OR13C9, ISL1, LINS1, ASB7, SPATA41, GPAT4, GOLGA7, GINS4, IGF1R, HOOK3, POMK, CHRNB3, CHRNA6, HGSNAT, FNTA, PLAT, POTEA, OCA2, LOC100128714, IKBKB, KLF10, LINC00293, ADAMTS17, MIR4668, GABRB3,
CERS3, DNAJC25, DNAJC25-GNG10, GNG10, SHOC1, ZNF470, LOC100287846, AP3M2, NKX6-3, MIR486-1, CEMIP, MSC, LOC100289656, PDCD6IPP2, GOLGA6L7, LPAR1, MUSK, ABCA1, UGCG, OR13C5, LRRC37A5P, WHAMMP2, LOC100132891, PELO, PARP8,
OR2K2, OR13C2, ZNF483, HTRA4, TM2D2, ECPAS, LRRTM4, ITGA1, ADAM5, PTGR1, KAT6A, PLEKHA2, EMB, PCMTD1, ADAM9, ANK1, ALKAL1, APBA2, CYRIB, ADAM32, SPIDR, GABRG3, AQP12A, ZFAND4, OR13A1,
ALOX5, MARCHF8, MIR3156-1, MIR5009, TMEM72, CXCL12, ANKRD30BP3, ZNF544, SACK1A-AS1, RPS6KA6, ZHX2, WASHC2C, GSDMC, ZNF22, ZNF22-AS1, RASSF4, DEPP1, ECHDC3, USP6NL, LOC100130539, HNRNPA3P1, ZNF329, ZNF32, ZNF485, ZNF32-AS1,
ZNF32-AS3, ZNF32-AS2, ZNF274, DERL1, MIR4663, SACK1A, TBC1D31, C8orf76, POU3F4, CYLC1, RPP38-DT, RPP38, PPIAP30, KIF1A, MIR4643, MINDY3, ACBD7, OLAH, LINC00619, LINC00840, UPF2, MIR4480, ZSCAN18, RSU1P2, LOC283070,
HDX, MCM10, PHYH, UCMA, LINC00710, SFTA1P, NUDT5, FAM171A1, KLHL38, NMT2, CELF2-AS2, CAMK1D, SLC44A1, LINC00841, PROSER2, PROSER2-AS1, ST18, ITGA8, RAB18, CUBN, RNF139, TYW2, LYZL2, MAP3K8, PTF1A,
ZNF487, MSRB2, ZNF239, ANXA13, ZHX1, ZHX1-C8orf76, LINC00964, ZNF572, SQLE, CSGALNACT2, EBLN1, LOC100130992, MASTL, YME1L1, ACBD5, LRRC37A6P, FXYD4, HNRNPF, RASGEF1A, OPTN, MIR1265, CCDC3, CDNF, SUV39H2, PTCHD3,
HSPA14, ARL5B, NSUN6, FER1L6-AS1, CDC123, LINC00700, ATAD2, CELF2, NTAQ1, DNAJC1, PRPF18, BEND7, RSU1, LOC100499489, SPAG6, MTPAP, FAM91A1, JCAD, ST8SIA6-AS1, TRDMT1, MIR5100, TATDN1, BMS1, MIR604, ARMC3,
HACD1, LINC00839, COMMD3, ZNF37BP, MTSS1, NDUFB9, MIR4675, ANKRD26, LINC00200, PTCHD3P1, SLC39A12-AS1, SEPHS1, DCLRE1C, SLC39A12, LYZL1, FBXO32, FAM107B, APBB1IP, FAM238B, PDSS1, FAM238A, MIR1915, MIR1915HG, GAD2, KLF6,
MIR938, SKIDA1, TMEM65, VIM, SFMBT2, OTUD1, ZNF33B, DIP2C-AS1, MIR5699, ZNF438, IDI2-AS1, IDI1, IDI2, GTPBP4, WDR37, BMI1, COMMD3-BMI1, MYO3A, FER1L6, NEBL-AS1, TRIB1, ZNF865, ITIH5, UBE2DNL, PITRM1-AS1,
FRMD4A, PITRM1, CACNB2, MIR603, ADARB2-AS1, TMEM72-AS1, MKX, ABI1, ST8SIA6, C10orf67, GPR158-AS1, ITIH2, KIN, ATP5F1C, TAF3, GATA3-AS1, GATA3, PRKCQ-AS1, PRKCQ, LARP4B, ZNF784, NSMCE2, NEBL, ADARB2, PLXDC2,
ARHGAP21, ODAD2, MLLT10, PRTFDC1, THNSL1, ENKUR, ZMYND11, LINC00977, MPP7, FAM238C, PFKP, BAMBI, LINC00837, MEIG1, LOC146481, IL15RA, FBH1, ANKRD16, C1QL3, LOC399715, MIR3155B, MIR3155A, WAC-AS1, RBM17, LINC00701,
IL2RA, RET, WAC, GDI2, WASHC5, PIP4K2A, AKR1C8, DIP2C, LINC00707, LOC100130700, STAM, PTER, LINC00705, MANCR, PFKFB3, UCN3, TUBAL3, LOC283914, CALML5, CALML3, NET1, AKR1C3, ASB13, SEC61A2, AKR1E2,
AKR1C6P, TASOR2, AKR1C1, DHTKD1, PXDNL, LINC00861, AKR1C2, ENPP2, AARD, MAL2, RAD21-AS1, MIR3610, RAD21, CCN3, DSCC1, SLC30A8, TAF2, TNFRSF11B, LOC441666, MED30, SAMD12-AS1

Low copy number (954):
SNORD37, EEF2, CDH11, LINC02915, NLRP13, NLRP4, NDST1, ZNF667, ZNF583, ZNF471, ZFP28, ZNF582-DT, MZF1, LOC100131691, ZNF667-AS1, ZNF582, ZNF542P, NLRP9, ZSCAN5A, GALP, ZSCAN5B, ZNF444, PTBP3, PLSCR1, CENPBD2P,
ATP8A1, NLRP8, NLRP5, CLDN14, ZNF787, MIR3680-1, MIR3680-2, VTI1A, TMCO5A, CSMD3, MAP2K2, DISP2, PHGR1, ANKRD63, PAK6, CCDC9B, PAK6-AS1, PLCB2, CCDC158, TSLIG3B, RASGRP1, LINC02694, KNSTRN, IVD, DTWD1,
GABPB1-IT1, HDC, USP50, USP8, DCAF13P3, AP4E1, RHOV, CHAC1, DLL4, VPS18, SPINT1, TERB2, MRPL42P5, RPUSD2, SNX29, BAHD1, CHST14, TRPM7, PANX2, MIR3654, THBS1, BUB1B, SRP14, SRP14-DT, SPRED1,
TIPE3, MIR4713, ELL3, PIN4P1, SERF2, SERF2-C15ORF63, MIR1282, SERINC4, HYPK, TNFAIP8, SORD, MYEF2, CTXN2, EID1, SLC24A5, FGF7, GABPB1-AS1, MIR4712, SLC27A2, SPPL2A, PPP1R14D, BCYRN1, GOLM2, ZBTB7A, AFG2B,
GATM, GCHFR, C15orf62, RAD51, RMDN3, DNAJC17, ZFYVE19, RAD51-AS1, KNL1, SLC28A2, NLRP11, MAP1A, PDIA3, CATSPER2P1, GPR176, MAPDA, LCMT2, TUBGCP4, ZSCAN29, EPB42, BET1, GNG11, WDR76, MFAP1, TFPI2,
MIR4652, MIR653, MIR489, HEPACAM2, TMOD2, GLDN, DUOX1, DUOXA1, DUOXA2, DUOX2, CASD1, PEG10, SGCE, COL1A2, LYSMD2, TRIM69, INO80, CYP51A1, FZD1, LTK, DUT, CEP152, SECISBP2L, RPAP1, JMJD7,
PLA2G4B, JMJD7-PLA2G4B, MIR4310, EIF3J-DT, EIF3J, CTDSPL2, STARD9, CDAN1, TTBK2, ANXA6, CHP1, OIP5-AS1, NDUFAF1, HAUS2, LRRC57, SNAP23, ZNF106, CAPN3, EXD1, BLOC1S6, MIR147B, COXFA4L3, SLC30A4, MIR627, PIAS4,
CCDC32, GNGT1, CCNDBP1, TMEM62, FSIP1, BMF, PIP5K1B, TP53BP1, GATAD1, RBM48, MGC16142, PEX1, SAMD9, SAMD9L, VPS50, FAM133B, DMXL2, SCG3, LRRD1, TGM7, ITPKA, MTERF1, GABPB1, DPY19L2P4, TMEM87A,
GANC, VPS39, TYRO3, RTF1, CISD2, UBR1, OIP5, NUSAP1, LINC01216, PPP3CA-DT, SQOR, HMGN2P46, TUSC3, CCT6A3P, ASNS, MGC72080, FRMD5, CENPE, HGF, PDK4, PON2, ASB4, GNAT3, YWHAEP1, KRIT1,
SNORA22, CCT6A2P, MIR620, SRI, STEAP4, CALCR, TEX47, GNAI1, HERC2P7, RFPL4A, TIGD2, GPRIN3, AKAP9, CLDN12, STEAP1, LAMTOR3, DDIT4L, DNAJB14, LOC256880, H2AZ1, DAPP1, MTTP, ADH7, TRMT10A, C4orf17,
PPIP5K1, ANKIB1, MIR626, MGA, MAPKBP1, BDH2, ADH1B, GUSB, VKORC1L1, SLC39A8, SEM1, MIR591, ZNF680, DLX5, DLX6, SDHAF3, DLX6-AS1, LOC641746, ZNF117, ZNF107, ZNF273, ERV3-1, GALK2, MIR4716, NDUFAF4P1,
COPS2, GPR139, PLA2G4D, LOC100287704, SELENOO, TRABD, RNY4, GOLGA8EP, TGM5, PON3, POTEF, MIR3684, EIF4E, METAP1, SLC25A40, DBF4, ZNF733P, ZSCAN25, TMEM225B, ZNF655, ZKSCAN5, ZNF394, ZBED8L, LINC00174, CDK6,
WHAMMP3, ACTB, FSCN1, TMEM130, MIR3609, FBXL18, MIR589, PON1, LOC493754, GOLGA8IP, GRM3, TMEM243, TP53TG1, ABCB4, CROT, PWAR1, SNORD115-2, SNORD116-8, SNORD115-1, SNORD116-1, SNORD116-22, SNORD116-17, SNORD116-10, SNORD116-26, SNORD116-4,
SNORD116-12, SNORD116-24, SNHG14, SNORD116-25, SNORD116-23, SNORD116-21, SNORD116-16, SNORD116-14, SNORD116-18, SNORD116-15, SNORD116-20, SNORD116-6, SNORD116-13, SNORD116-11, SNORD116-19, SNORD116-28, SNORD116-27, PWAR5, SNORD107, SNORD64, SNORD108, PWARSN, SNORD115-3, SNURF, NPAP1,
ADH1A, PCNAP1, ADH5, ADH4, STEAP2, SHC4, SLC9B2, CKMT1B, ATP8B4, SLC9B1, ARPC1B, PTCD1, PDAP1, BUD31, SNORD115-44, SNORD115-45, SNORD115-47, SNORD115-42, SNORD115-24, SNORD115-23, SNORD115-25, SNORD115-30, SNORD115-22, SNORD115-40, SNORD115-37,
SNORD115-34, SNORD115-35, SNORD115-41, PWAR4, SNORD115-38, SNORD115-39, SNORD115-48, SNORD115-28, SNORD115-33, SNORD115-26, SNORD115-31, SNORD115-32, LINC01005, ASL, CRCP, SBDS, TMEM248, GTF2IRD1P1, RABGEF1, TAC1, PPP1R9A, SNORD116-5, SNORD116-2, SNORD116-7, SNORD116-9,
SNORD116-3, MYH16, ZNF735, ZNF736, LOC100506136, ZNF138, SEMA3C, EIF2AK4, CD36, PATL2, SMURF1, ATP5MF, NPTX2, CYP3A5, CYP3A7, CYP3A7-CYP3A51P, KPNA7, ZNF789, OCM2, MMRN1, SNCA-AS1, USP25, KCTD7, TUBGCP5, INTS4P2,
ELAPOR2, DMTF1, SPDYE7P, NIPA1, SBDSP1, SPG11, SNORD116-29, MANBA, CFAP69, ADH6, SPTBN5, CPSF4, ATP5MF-PTCD1, SNORD115-27, SNORD115-20, ZNF727, TPH2, BRI3, BHLHA15, ZBTB46, ABCB1, MED13L, MYT1, ARPC1A, FBN1,
NFKB1, LOC100507053, MLXIPL, BCL7B, TBL2, STAG3L4, HERC2P2, FAM227B, FKBP6, FZD9, SNORD115-19, SNORD115-15, SNORD115-17, SNORD115-13, SNORD115-21, SNORD115-16, SNORD115-14, SNORD115-18, TRIM50, GTPBP10, PMS2P4, NSUN5, PWRN1, SLC25A13, EMCN,
UBE3A, MAGI2-AS2, BAIAP2L1, TECPR1, CYP19A1, B2M, PDHA2, RUNDC3B, TRIM4, GJC3, OR2AE1, STAG3L3, SNCA, NSUN5P2, LOC541473, TRRAP, NCF1B, GTF2IRD2P1, LOC441242, PHTF2, TMEM60, SLC12A1, MIR3914-1, MIR3914-2, TNRC18,
UBE2D3, VPS37D, METTL27, CLDN4, CLDN3, ABHD11, BICDL3P, TMEM270, LOC283683, TRIM74, STAG3L1, TRIM73, CASTOR2, STPG2, ADH1C, MIR4508, MKRN3, NDN, LIMK1, GTF2IRD1, EIF4H, LAT2, MIR590, NCF1C, MECP2,
RPL13AP17, ZNF92, ZSCAN21, AZGP1, AZGP1P1, ZKSCAN1, ZNF3, MIR5692C2, CYP3A43, CYP3A4, PMS2P5, STAG3L2, NSUN5P1, NIPA2, TPST1, STX1A, DNAJC30, ELN, MIR4284, BUD23, MAGI2-AS3, BAZ1B, SEMA3D, GOLGA6L1, MAGEL2,
PPP3CA, EHD4, RCC1L, GTF2IRD2B, SEMA3A, PLA2G4E, SPDYE5, PMS2P3, BMPR1B, FGL2, POM121C, VPS13A-AS1, L1CAM, IRAK1, MIR718, MIR3202-2, MIR3202-1, CEP78, COPS6, GPC2, PVRIG, TRAPPC14, MIR4658, GAL3ST4, CASTOR3P,
STAG3, LAMTOR4, CNPY4, MBLAC1, FAM13A, FOXB2, PCA3, UPK3B, RFC2, SMARCAD1, ATOH1, POM121, BANK1, PMS2P9, NOTCH1, MIR105-1, MIR767, MIR105-2, MAGI1, TACR1, SPDYE3, RAP1GDS1, PWRN2, RAB39B, MTCP1,
CMC4, BRCC3, FUNDC2, SLC10A3, TAFAZZIN, LAGE3, DNASE1L1, GDI1, PLXNA3, ATP6AP1, FAM50A, SNORA70, RPL10, CLIC2, TMEM187, ST7-OT4, ST7-AS1, ST7-OT3, WNT2, ASZ1, MGARP, NDUFC1, MAGEA1, ZNF275, BGN,
TAF6, ANKRD7, CCDC146, CAPZA2, SSC4D, YWHAG, GTF2I, GTF2IRD2, NCF1, DYNC1I1, SNORD115-11, SNORD115-36, SNORD115-43, SNORD115-29, GABRQ, CLIP2, MIR4275, CCL26, SEMA3E, PMS2P1, EPHB4, SRRT, TRIP6, UFSP1, SLC12A9,
TFR2, ACTL6B, PCOLCE, MOSPD3, ZCWPW1, SPACDR, TSC22D4, PPP1R35, MEPCE, NYAP1, POP7, GNB2, GIGYF1, PILRB, PILRA, EPO, GSAP, CTAG2, VPS13A, HCFC1, AVPR2, RENBP, NAA10, ARHGAP4, PDZD4,
SSR4, TBC1D3H, ST7-AS2, CFTR, HIP1, CTTNBP2, HSPB1, MDH2, DTX2P1-UPK3BP1-PMS2P11, CYBA, IL17C, MVD, ZP3, RHBDD2, MIR4651, SNORA14A, POR, TMEM120A, STYXL1, TYW1B, SH2B2, NAT16, VGF, SERPINE1, AP1S1,
MIR4653, FIS1, MOGAT3, ZNHIT1, PLOD3, CLDN15, MAGEA8, PDLIM5, SMIM9, MUC12, TRIM56, ACHE, PCOLCE-AS1, FBXO24, LRCH4, SAP25, APTR, IKBKG, FAM3A, G6PD, ABCD1, PNCK, BCAP31, OPN1LW, SRPK3,
PLXNB3, IDH3G, DUSP9, HYAL6P, HYAL4, LMOD2, ASB15, NDUFA5, TAS2R16, ZFP92, ADAM22, AP4M1, SNAI3, FATE1, TMEM229A, SPAM1, MTMR1, MTM1, LOC100289561, MIR5189, ZFPM1, CDK14, ZNF276, SPATA2L, SPATA33,
VPS9D1-AS1, VPS9D1, CHMP1A, CDK10, DPEP1, SNORD115-4, CDH15, LOC400558, SLC22A31, MIR4285, SPDYE6, LINC00304, SNORA56, SNORA36A, MIR664B, CCL24, CAV2, CAV1, WNT16, CETN2, MAGEA3, CYFIP1, MIR2114, EOLA2-DT, MUC17,
GNAQ, AGFG2, SLC6A8, FEZF1, FEZF1-AS1, RSBN1L, PTPN12, CCNQ, WASL, IQUB, TREX2, STIM2, MYL10, CNGA2, MIR4330, GPR50, VMA21, HMGB3, IDS, ZNF469, ARMC10, LOC154872, FDPSP2, SNORD68, TES,
ACSF3, DKC1, ING3, MAGEA12, CPED1, MAGEA10, MAGEA4, MIR452, TSPAN12, EOLA1-DT, EOLA1, EOLA2, CATSPER2, PLA2G4F, FANCA, CDT1, APRT, RNF133, RNF148, SLC13A1, F8, TKTL1, TEX28, EMD, MIR25,
MIR93, MIR106B, SNAI3-AS1, SHLD2P1, CD99L2, NAPEPLD, RPL19P12, DTX2, ZNF778, SHF, ZC3H18, GAB3, LOC100533997, MAGEA5P, PCDH7, STRC, ORAI2, PABPN1L, TRAPPC2L, DUS4L, PRKAR2B, HBP1, OPN1MW, OPN1MW2, GNA14,
SPG7, LAMB1, LRRC17, MLH3, EIF2B2, ZC2HC1C, ACYP1, RNF166, PTPRZ1, SNORD115-6, PRUNE2, DLD, CBLL1, SLC26A4-AS1, SLC26A5, PMPCB, PSMC2, POT1, GPR37, MDFIC, CPNE7, LINC02903, GALNT17, CSAG1, GABRE,
DNAJB9, THAP5, TMEM185A, MAGEA11, ZNF679, PRKRIP1, LOC100630923, AASS, PIK3CG, BCAP29, VBP1, CCDC71L, DNAJC2, ATP2B3, MCM7, GPR85, SMIM30, FMR1, FMR1-AS1, LINC01004, LHFPL3-AS2, SNORD115-7, TMEM168, CACNA2D1, PASD1,
PRRG3, LSMEM1, HPGDS, GOLGA8S, LOC100287036, CKMT1A, TSPAN5, MPP1, LHFPL3-AS1, CALN1, PDGFD, SNRPN, TUBB3, SPIRE2, MC1R, CENPBD1P, TCF25, DEF8, PNPLA8, ST7, MIR3666, GPR22, SEMA6D, KMT2E-AS1, FBXL13,
RINT1, EFCAB10, FMR1NB, SLITRK4, CADPS2, SLC26A4, IFRD1, EIF3IP1, PRDM7, MIR592, CDHR3, AFG3L1P, UBL4A, COG5, MIR1298, MIR1264, MIR448, MIR764, SNORA35, MIR1912, MIR1911, IL13RA2, LUZP4, HAUS7, KMT2E,
LSM8, SLC26A3, MIR548G, ORC5
